Organism: Homo sapiens
Source: Harmonizome dataset Reactome Pathways 2014
Set type: pathway

Genes (104):
ABCC8, ACACA, ACACB, ACLY, ADCY1, ADCY2, ADCY3, ADCY4, ADCY5, ADCY6, ADCY7, ADCY8, ADCY9, ADRA2A, ADRA2C, AGPAT1, AKAP5, CACNA1A, CACNA1C, CACNA1D, CACNA1E, CACNA2D2, CACNB2, CACNB3, CHRM3,
FASN, FFAR1, GCG, GCGR, GLP1R, GNA11, GNA14, GNA15, GNAI1, GNAI2, GNAQ, GNAS, GNB1, GNB2, GNB3, GNB4, GNB5, GNG10, GNG11, GNG12, GNG13, GNG2, GNG3, GNG4, GNG5,
GNG7, GNG8, GNGT1, GNGT2, INS, IQGAP1, ITPR1, ITPR2, ITPR3, KCNB1, KCNC2, KCNG2, KCNJ11, KCNS3, MARCKS, MLX, MLXIPL, PFKFB1, PKLR, PLCB1, PLCB2, PLCB3, PPP2CA, PPP2CB, PPP2R1A,
PPP2R1B, PPP2R5D, PRKAA2, PRKAB2, PRKACA, PRKACB, PRKACG, PRKAG2, PRKAR1A, PRKAR1B, PRKAR2A, PRKAR2B, PRKCA, RAP1A, RAPGEF3, RAPGEF4, SLC25A4, SLC25A5, SLC25A6, SLC2A1, SLC2A2, SNAP25, STK11, STX1A, STXBP1,
SYT5, TALDO1, TKT, VAMP2

Gene list: Integration of energy metabolism
Link: http://www.reactome.org/PathwayBrowser/#/R-HSA-163685
